Gene list: KNOP1
Species: Homo sapiens
Database: Enrichr library huMAP
Set type: proteins that physically interact with the named protein or belong to its complex
Resource: http://proteincomplexes.org/

Genes (67):
ABT1, LLPH, CHLSN, RPS24, XRN2, RRP9, DDX21, GNL2, EBNA1BP2, NSD2, IMP3, PPAN, ZNF770, FTSJ3, DDX24, GTPBP4, ZC3HAV1, RRS1, NIFK, RPL26L1, DKC1, NVL, LIN28B, DDX18, BRIX1,
RPF2, CEBPZ, DDX31, RRP1B, RPL7L1, ZCCHC9, RPL17, IMP4, ZNF512, TTF1, CCDC86, NOP16, POP1, DHX30, CCDC137, RSL1D1, RBM34, LYAR, GNL3, RPL15, DDX27, REXO4, MOV10, GLYR1, NIP7,
MYBBP1A, UTP3, ZCRB1, BOP1, RRP8, RBM28, MPHOSPH10, LARP7, NOL12, NKRF, NOC3L, ZNF771, PURA, NOP53, TENT4B, RPS13, STAU2
